# increased lung weight

Organism: Mus musculus
Source: Mouse Genome Informatics, Mammalian Phenotype annotations of single-gene genotypes

greater than average weight of the lung

Genes whose perturbation gives this phenotype (39):
- Klf3 (Kruppel-like transcription factor 3 (basic)): Klf3<Gt(XS0187)Wtsi>/Klf3<Gt(XS0187)Wtsi> PMID:23874215; Klf3<Gt(CH0516)Wtsi>/Klf3<Gt(CH0516)Wtsi> PMID:23874215
- Ppargc1a (peroxisome proliferative activated receptor, gamma, coactivator 1 alpha): Ppargc1a<tm1Brsp>/Ppargc1a<tm1Brsp> PMID:16775082
- Pik3cb (phosphatidylinositol-4,5-bisphosphate 3-kinase catalytic subunit beta): Pik3cb<tm1.1Jdo>/Pik3cb<tm1.1Jdo> PMID:23706742
- Ncoa1 (nuclear receptor coactivator 1): Ncoa1<tm1.1(KOMP)Vlcg>/Ncoa1<tm1.1(KOMP)Vlcg>
- Snord50b (small nucleolar RNA, C/D box 50B): Snord50a/Snord50b<tm1.1Soen>/Snord50a/Snord50b<tm1.1Soen> PMID:23991050
- Npc1 (NPC intracellular cholesterol transporter 1): Npc1<m1N>/Npc1<m1N> PMID:23843985
- Scn5a (sodium channel, voltage-gated, type V, alpha): Scn5a<tm1.1Iba>/Scn5a<+> PMID:30144447
- Rap1gds1 (RAP1, GTP-GDP dissociation stimulator 1): Rap1gds1<tm1Ytk>/Rap1gds1<tm1Ytk> PMID:10793158
- Adgrf5 (adhesion G protein-coupled receptor F5): Adgrf5<tm1Shiro>/Adgrf5<tm1Shiro> PMID:23922714
- Nek6 (NIMA (never in mitosis gene a)-related expressed kinase 6): Nek6<tm1Dgen>/Nek6<tm1Dgen> PMID:24763737
- Ids (iduronate 2-sulfatase): Ids<tm1Muen>/Y PMID:17876721
- Spp1 (secreted phosphoprotein 1): Spp1<tm1Blh>/Spp1<tm1Blh> PMID:11375279
- Nr3c1 (nuclear receptor subfamily 3, group C, member 1): Nr3c1<tm1Gsc>/Nr3c1<tm1Gsc> PMID:14578211
- Ptger4 (prostaglandin E receptor 4 (subtype EP4)): Ptger4<tm1Bhk>/Ptger4<tm1Bhk> PMID:9363893
- Fbxw5 (F-box and WD-40 domain protein 5): Fbxw5<em1Syli>/Fbxw5<em1Syli> PMID:32971071
- Myzap (myocardial zonula adherens protein): Myzap<tm1Norf>/Myzap<tm1Norf> PMID:26719331
- Twist2 (twist basic helix-loop-helix transcription factor 2): Twist2<tm1.1(KOMP)Vlcg>/Twist2<+>
- Csrp3 (cysteine and glycine-rich protein 3): Csrp3<tm1.1Rkn>/Csrp3<tm1.1Rkn> PMID:20044516
- Thbd (thrombomodulin): Thbd<tm1.1(KOMP)Vlcg>/Thbd<+>
- Grb10 (growth factor receptor bound protein 10): Grb10<Gt(XC302)Byg>/Grb10<Gt(XC302)Byg> PMID:17620412
- Kcnd1 (potassium voltage-gated channel, Shal-related family, member 1): Kcnd1<tm1.1(KOMP)Vlcg>/Y
- Ccdc33 (coiled-coil domain containing 33): Ccdc33<tm1.1(KOMP)Vlcg>/Ccdc33<tm1.1(KOMP)Vlcg>
- Mtg1 (mitochondrial ribosome-associated GTPase 1): Mtg1<em1Ywxu>/Mtg1<em1Ywxu> PMID:30707992
- Ace2 (angiotensin converting enzyme 2): Ace2<tm1Hira>/Y PMID:16505206
- Gpc3 (glypican 3): Gpc3<tm1Fil>/Y PMID:10402475
- Spin4 (spindlin family, member 4): Spin4<em1Jbn>/Y PMID:36927955; Spin4<em2Jbn>/Y PMID:36927955
- Tbc1d25 (TBC1 domain family, member 25): Tbc1d25<Gt(IST10205D5)Tigm>/Y PMID:32210723
- Ldha (lactate dehydrogenase A): Ldha<a-m1Neu>/Ldha<a-m1Neu> PMID:8224816
- Cldn18 (claudin 18): Cldn18<tm1.1(KOMP)Vlcg>/Cldn18<tm1.1(KOMP)Vlcg>
- Hspb8 (heat shock protein family B (small) member 8): Hspb8<tm1.1Depr>/Hspb8<tm1.1Depr> PMID:21747053
- Siglec1 (sialic acid binding Ig-like lectin 1, sialoadhesin): Siglec1<tm1.1(KOMP)Vlcg>/Siglec1<tm1.1(KOMP)Vlcg>
- Npc2 (NPC intracellular cholesterol transporter 2): Npc2<tm1Plob>/Npc2<tm1Plob> PMID:23843985
- Gpi1 (glucose-6-phosphate isomerase 1): Gpi1<b-m2Neu>/Gpi1<b-m2Neu> PMID:8417789
- Snord50a (small nucleolar RNA, C/D box 50A): Snord50a/Snord50b<tm1.1Soen>/Snord50a/Snord50b<tm1.1Soen> PMID:23991050
- Dusp14 (dual specificity phosphatase 14): Dusp14<em1Lyg>/Dusp14<em1Lyg> PMID:26891723
- Nfe2l2 (nuclear factor, erythroid derived 2, like 2): Nfe2l2<tm1Mym>/Nfe2l2<tm1Mym> PMID:15208274
- Apbb2 (amyloid beta precursor protein binding family B member 2): Apbb2<tm1.1(KOMP)Vlcg>/Apbb2<+>
- Padi6 (peptidyl arginine deiminase, type VI): Padi6<tm1b(KOMP)Wtsi>/Padi6<tm1b(KOMP)Wtsi>
- Hey2 (hairy/enhancer-of-split related with YRPW motif 2): Hey2<tm1Kkb>/Hey2<tm1Kkb> PMID:15297376

Identifier: MP:0005630
Parent terms: is a enlarged lung; is a abnormal lung weight
